Transcription factor: HAP4 (transcription factor HAP4)
Organism: Saccharomyces cerevisiae
Source: TFLink, small- and large-scale evidence

Targets (925):
PCK1, OPY1, RNR1, ATP20, BAG7, STV1, GAS3, KTR3, QCR7, CWP1, NRT1, DUS3, TOD6, MSL5, FRQ1, SPB4, SCD5, CEF1, DAN1, ARA2, RTR2, RCN2, VPS33, YFH1, ATP15,
SUR1, SPB1, BIG1, HMI1, AAC1, MET2, NGL3, ORM1, MFA2, NRM1, GIP3, CNE1, IRA2, SKP2, MET12, NNT1, RPC82, TUB4, INA22, YRF1-4, USV1, ARX1, UBI4, NIS1, ARP10,
GLO4, HEM13, RRP9, COB, BUD7, PUT3, DLT1, SIP5, XKS1, CKA1, MDM36, EXO1, MEH1, RAD28, LYS1, GAL1, MDH2, GSM1, GAS5, MDM31, SWI5, HMS2, RTT107, COS12, FUS2,
CDC13, MRPL7, MUM3, WHI4, SCW10, TUB3, LCB1, CTF19, MAE1, BUD32, RPF2, PHO91, RMD6, RAX1, RMI1, OST5, RIF1, NMA1, FMP52, MEC3, SFG1, RTC3, TPS2, STT4, MPS3,
SNZ3, LSC1, GPX2, VRG4, NRG2, FKS1, CLN2, HFD1, THI12, GTT1, FMP23, HAL1, ATG12, PDR10, YPS6, FIT2, RTG1, MGA2, GOR1, ADH7, AYR1, KGD1, DEF1, RPA34, THI5,
NAF1, STF1, RRB1, ECL1, SFA1, AIM6, DBP7, PTP2, SUC2, PZF1, MAL12, IRC22, ALG2, ECM33, ATO2, TSR2, CFD1, EDS1, MYO4, CYC1, TEC1, VMA6, SPE2, ROX1, YTP1,
ALD6, HPA2, PRE3, COR1, PHO5, PRM9, OSH7, LDS1, COX9, HSP104, ERG13, UBC7, PAU1, MID2, SSP1, HUR1, LIA1, RIF2, MSR1, GTR2, ROG3, ASH1, GPI16, POL30, ENO1,
ELP4, NPY1, AGA1, PAU10, ADH2, PDC2, COX8, IDP2, SDC25, SPS4, TYR1, YRO2, PBI2, ECM13, SLP1, BMH2, NIP7, COX2, ELP6, QRI7, FOL1, RRS1, RAM2, PET111, GCV3,
AVO1, CTF18, ATP18, PKH3, PDR5, STP4, MLS1, TAT2, LSM3, ATP4, POL4, RPL36A, SAM3, PAU3, ADH4, CBS2, PAU4, CBP3, OLA1, YAP7, HOT13, ATP7, JID1, SMF2, RPR2,
TOP3, KAP104, SFH5, ARN1, GCD10, PAC10, FMP41, TRK1, QCR8, CTI6, SCS3, IGD1, IZH4, FRK1, WSC2, CTS1, ADE8, THI13, MFA1, ATP11, CIN5, ATP16, RGI2, PNP1, KAR9,
BUD9, SLD7, BOL3, DPH2, COT1, SOR2, PTC2, MCD1, DYN3, UBP7, PET8, REA1, SDL1, PLP1, HOM6, SAH1, SUR2, HXT6, GIM5, PUT2, RNY1, VHR2, HXT4, MCH1, PAC1,
DAK2, RFA2, TYW1, AAH1, AI5_BETA, SIC1, SUT2, HSP10, GNT1, YNG1, ARG4, ATP17, PHM7, HIP1, UTR2, DAL82, HCM1, ZDS2, MDL2, MDM30, IME1, RPL11A, TPK1, UPS3, CAB2,
EMI2, HSP42, OST4, HHT1, GPX1, HOS1, SER1, IQG1, ATP14, INO1, JJJ3, PKR1, ARH1, GAL80, RRP42, SUL1, CUP1-1, TRE2, QCR9, CSN9, PAM18, IRC21, COX17, KKQ8, CIT1,
LSP1, RKI1, CHS2, ERV2, RPO41, EHD3, CDC36, GAT1, MIA40, SCW11, SUR7, IDH1, SEC66, QCR6, PRP16, STR2, BDH1, PET191, COX7, CIA1, YDJ1, UPS2, CYC7, NMD3, RPO26,
STU2, ELO1, DHR2, NOC4, YPC1, HSP31, ESL1, MIP6, GLC3, PAI3, YRA2, HEF3, HSC82, YOX1, CDC50, YBP1, SDH3, ADK1, DAL2, ZRT1, HSP78, THO1, POX1, SEH1, AIM45,
GUT2, BTT1, SWI4, CTP1, GAL2, MMS4, RSM26, GDT1, ZRT2, CBR1, GPP1, SWI1, ATP19, FTR1, MF(ALPHA)1, BNA2, SWC3, EFM1, PCL5, TIF3, AAT2, VAC17, VPS54, ALG7, SWE1,
COX5A, ALG14, QCR2, ASG7, FEN2, ADH1, YLH47, ACE2, GND2, MRT4, RSM28, VPS38, IMD2, FIT3, SDH1, SKI6, APL5, AMN1, TDP1, DPH5, ECM23, MPS2, RRP43, PGM2, MEF2,
INH1, ARO7, DCS2, FLO11, YHB1, BDH2, KGD2, HHO1, PLB2, DSE1, GMH1, TOS6, ECM34, CIS3, SAS2, PAU14, STM1, ITC1, HXT16, MIT1, WSC4, SDH5, RTA1, HPT1, ACO1,
PUT4, ERG26, TIM11, CCC1, PAU22, YRF1-3, NUC1, NDT80, BAP3, TUF1, MRP10, KGD4, CSM4, MCH4, PRI2, AKR2, SUB1, RCE1, SMF1, SHP1, DIT1, GPP2, SPO23, NDI1, PRO3,
ALG6, CYR1, AIM33, UBA3, SPS100, YFH7, FAR1, PTP1, GSY1, YRF1-6, TUB2, COX1, SSA2, PRP21, MSB2, SRB6, RHO2, NUP42, TOM7, JEN1, UTP5, SMA1, ECM15, MATALPHA1, DUR1,
NCE103, ACH1, VIK1, SDH6, MIX14, FMP46, CRD1, SPO21, GWT1, UTP21, GAS2, LYS20, UBC4, POP7, IOC2, TSA1, SIT1, YRF1-7, RAP1, MSH2, SHE2, FMP42, AXL2, PEX32, EGD2,
BUD17, MRPS18, AST1, BIO3, UBC12, SFC1, ARG7, MNN4, SSY1, FOX2, RMD1, HMX1, TRZ1, HTB2, SRT1, DOG1, PUT1, HO, RFU1, ARC18, PAU21, DSE3, MGT1, NCE102, AHP1,
LSM6, SKG6, ERT1, PRS4, ARG1, DLD1, ALD5, RGD1, HSP12, FRT2, THI4, YET2, HEM3, ATX1, SUN4, ICS2, HSP30, HEM1, STH1, CYT1, TCM62, UFO1, PCL1, DGK1, YVH1,
MSG5, MCM4, PIC2, GAP1, CLA4, HMS1, SPI1, GRX4, MNN11, RGD2, RPB8, PWP2, SRM1, TSL1, MSB1, BAR1, SSA1, NDJ1, CDC21, CBP1, FZF1, HMRA1, ARO10, SNL1, GTT3,
COX3, NPP2, HSP26, IPI3, RME1, PPM2, FLC1, PLM2, TY1A-NL2, HOS3, COX12, TPA1, RAX2, SOL4, DCG1, ADE17, HPF1, FSH1, MRPL40, SEC24, COS6, YAP6, CLB6, NTH1, ISU2,
MED2, ATG39, GGC1, VHS1, TOM40, PES4, HAP3, ADE1, COX4, CBC2, UME6, HHF1, FMP27, SOD2, SIM1, PHM8, GLK1, AFG2, TY1B-NL2, MATALPHA2, UTP13, COX5B, GCN4, THI21, YHP1,
SRS2, FIS1, RPL1B, FUS1, RDS3, SPO11, SAM1, PEX21, CYT2, BIT61, PNS1, HSL1, QCR10, DDR48, IRR1, SGO1, FIG1, RIP1, YIG1, BSC1, PRE8, MDH1, HRD3, RPS31, FMC1,
DNM1, EFM6, BRX1, SEO1, PTR2, EMP70, FUR4, CUP1-2, AGX1, IRA1, FDH1, HUG1, LAT1, INN1, VNX1, SRX1, ENP1, BMT5, YHC3, RPI1, OXA1, CPS1, TRS65, BUD8, TEP1,
HSP82, RMR1, HAP4, MIC26, GRE1, SNZ2, CAD1, WTM1, VMA11, COX13, CAR2, PSP2, RNR3, ADH3, PMT2, ISF1, MIG2, ICL1, GUF1, ARC15, ATP1, MIR1, YRF1-1, MDM38, SCP1,
TOS4, CLN1, BUD4, GAD1, VPS3, UBA4, YNK1, YRF1-5, SEC8, IME4, HLR1, EXG1, COX6, DSE2, TRR1, ARO9, GDH1, ECM1, UBX4, NAS2, GIN4, GDH3, CDC31, MSA2, AGA2,
ASN1, PAN1, PPH21, NDE1, TIM50, TCD1, MCH5, HPM1, RFS1, POR1, RPM2, PRP3, HUA2, OYE3, FUS3, UGA3, TRM11, SER3, SDS24, POP1, PCM1, IDP1, FBA1, FIG2, DSE4,
OAC1, GLO1, ENO2, ARG3, VPS74, MTF1, PET9, MRPL31, GYL1, NAP1, NGL2, PSD1, HEM15, ROY1, MRPS16, NOG2, LCL1, MRPL24, TMA10, PIR5, REC8, GPT2, BUL2, BNA1, OM45,
VTC3, DSS4, GZF3, BFR2, FET4, REX2, RPL14B, SAE3, FAF1, POL32, MRP20, ASF1, AIM20, PRY3, UTH1, MAK16, FRE7, ALK1, PRM5, NHX1, SOR1, ERB1, GIC1, STI1, SSU1,
SDH4, ROX3, TFC6, RPA14, MCH2, ACL4, ARI1, PRY1, SRL1, FMP16, IST3, OCA2, PHD1, PMP1, SDH2, RPS25B, MOH1, BMT2, RCR1, HMLALPHA2, VMA5, TIM13, PHM6, SRD1, HSP60,
BER1, CDC42, EMP65, IRC8, YSC84, ALD4, CHA1, TSA2, SUV3, TOM5, ENA1, RAD59, HMRA2, GFD2, RAD51, TUP1, SNF3, DRS1, PRM1, ISA1, PHR1, PRX1, PIR3, HMLALPHA1, ATP5,
SPO16, FCY1, ZAP1, ATP3, EDC2, TIP20, PRP19, ALD3, IDP3, BTS1, TDH1, RSN1, EFM2, AXL1, FBP1, HOF1, CSI2, LPD1, EHT1, DBP2, RRP1, FAA1, COS1, HXK1, FMP45,
EAF6, RAS1, CYB2, OST3, RGI1, ATP6, SNT309, FMP33, SRC1, SCP160, MSN4, YEL1, EGT2, BAT2, SNX41, SDA1, FCY2, CPA2, KSS1, CYS3, SPS2, NDL1, ERV41, MRP1, ATP2
